Organism: Rattus norvegicus
Source: Gene Ontology annotations
Aspect: biological process
Evidence codes: ISO sequence orthology

Genes annotated directly (1):
- Galnt3 (polypeptide N-acetylgalactosaminyltransferase 3): acts upstream of or within, ISO

Further genes annotated to more specific terms (61):
AABR07037995.1 Acadm Adrb1 Agl Akt1 Atg12 Atg2a Atg2b Atg3 Blvra Comt Epm2a Ext1 Ext2 Fut9 G6pc1 Gaa Gabarapl1 Gbe1 Gck Gnmt Gsk3b Gyg1 Gys1 Gys2
Has1 Has2 Has3 Il6st Lepr Mgam Ndst1 Nhlrc1 Npc1 Nr1d1 Pcdh12 Per2 Pfkm Pgf Pgm1 Pgm2 Phka1 Phka2 Phkb Phkg1 Phkg2 Ppp1r3c Prkag2 Ptges3 Pygb
Pygl Pygm Rb1cc1 Slc37a4 Stbd1 Stk40 Tcf7l2 Ugp2 Wdr45 Wipi1 Wipi2

GO term: polysaccharide metabolic process
The chemical reactions and pathways involving a polysaccharide, a polymer of many (typically more than 10) monosaccharide residues linked glycosidically.
Identifier: GO:0005976
Synonyms: polysaccharide metabolism
Parent terms: is a carbohydrate metabolic process; is a macromolecule metabolic process
Child terms with annotated genes: polysaccharide biosynthetic process (23); polysaccharide catabolic process (25); glucan metabolic process (54)
